Organism: Sus scrofa
Source: Gene Ontology annotations
Aspect: biological process
Evidence codes: IBA biological aspect of ancestor; IEA electronic annotation

Genes annotated directly (1):
- MUS81 (MUS81 structure-specific endonuclease subunit): involved in, IBA; IEA

Genes annotated directly: involved in, IBA (7):
- CDC7 (cell division cycle 7)
- GINS2 (GINS complex subunit 2)
- MCM5 (minichromosome maintenance complex component 5)
- MCM7 (minichromosome maintenance complex component 7)
- MCM3 (minichromosome maintenance complex component 3)
- GINS4 (GINS complex subunit 4)
- CDC45 (cell division cycle 45)

GO term: double-strand break repair via break-induced replication
The error-free repair of a double-strand break in DNA in which the centromere-proximal end of a broken chromosome searches for a homologous region in an intact chromosome. DNA synthesis initiates from the 3' end of the invading DNA strand, using the intact chromosome as the template, and progresses to the end of the chromosome.
Identifier: GO:0000727
Parent terms: is a double-strand break repair via homologous recombination
